Organism: Homo sapiens
Source: GeneSigDB
Tissue: Leukemia
Study organism: Human
Platform: affy_U133A
Source paper: PMID 18722011, SuppTable2h1

Genes (5):
- PRKCD (protein kinase C delta)
- TFG (trafficking from ER to golgi regulator)
- CAMKK2 (calcium/calmodulin dependent protein kinase kinase 2)
- MAPK6 (mitogen-activated protein kinase 6)
- CDK19 (cyclin dependent kinase 19)

Signature: Leukemia_Sanchez-Guijo08_06genes
SuppTable2h Genes involved in protein phosporilation
